Organism: Macaca mulatta
Source: Gene Ontology annotations
Aspect: biological process
Evidence codes: IEA electronic annotation

Genes annotated directly (2):
- PROM2 (prominin 2): involved in, IEA
- PLXNB2 (plexin B2): involved in, IEA

Further genes annotated to more specific terms (186):
A0A5F8AKZ2, ABL2, ACTR2, ACTR3, AKIRIN1, ALK, ALKAL1, ALKAL2, ANKRD27, ANLN, APBB1, APOE, ARAP1, ARF6, ARHGAP35, ATOH7, ATP1B2, ATP8A2, AVIL, BDNF, BMP5, BMP7, BMPR2, BRK1, C7H15orf62,
CAMK1, CAMK1D, CAPRIN1, CAPRIN2, CARMIL1, CARMIL2, CBFA2T2, CCDC88A, CCL21, CCP110, CDC42, CDC42EP1, CDC42EP3, CDC42EP4, CDC50A, CDH2, CEP120, CEP135, CHODL, COBL, CORO1B, CORO1C, CROCC, CSF2, CUL3,
CUL7, CUX2, CYFIP1, DAB2IP, DBN1, DEF8, DOCK11, DPYSL3, DSCAM, ENPP2, ENTR1, EP300, EPHA3, EPS8, EPS8L1, EPS8L2, EPS8L3, F2RL1, FBXW8, FES, FNBP1L, FSCN1, FUT9, FUZ, FZD4,
GOLGA4, GPRASP3, GRN, GSK3B, HRAS, IFT20, IFT88, IL5, INS, ISLR, ISLR2, ITGA6, JUP, KCTD10, KCTD17, KHDC3L, LRRC7, LTK, LYN, MAP3K13, MAP6, MARK2, MARK4, MDK, MEGF8,
METRN, MIEN1, MNS1, MSTN, MYO3A, MYO3B, NCKAP1, NCKIPSD, NDEL1, NDNF, NEURL1, NRP1, NTRK1, NTRK2, OBSL1, P2RX7, PACSIN1, PAFAH1B1, PALM, PFN1, PIK3R1, PLA2G3, PLCE1, PLEK2, PLEKHM1,
PLPPR5, PLXNB1, PLXNC1, PLXND1, POU4F2, PPP1R35, PRKCI, PRKD1, PTK2B, PTK6, PTK7, PTN, RAB11FIP3, RAB21, RABL3, RAC2, RALA, RAP2A, RAPGEF1, RAPGEF2, RAPGEF6, RBX1, RELN, RET, RETREG3,
RHOQ, RIT2, ROBO1, ROBO2, ROBO3, RREB1, SAXO1, SCARF1, SEMA4D, SEMA7A, SEPTIN7, SEPTIN9, SETX, SHOX2, SRC, SS18L1, STMN2, STYXL1, TAPT1, TLR9, TMEM216, TNF, TNIK, TNN, TOX,
TRPV2, TUBB2B, VEGFA, VIL1, VIM, WASF2, WNT1, WNT5A, ZFYVE27, ZMYND10, ZNF804A

GO term: positive regulation of cell projection organization
Any process that activates or increases the frequency, rate or extent of the process involved in the formation, arrangement of constituent parts, or disassembly of cell projections.
Identifier: GO:0031346
Synonyms: positive regulation of cell projection organisation; up regulation of cell projection organization; up-regulation of cell projection organization; upregulation of cell projection organization
Parent terms: is a regulation of cell projection organization; is a positive regulation of cellular component organization
Regulates: positively regulates cell projection organization
Child terms with annotated genes: positive regulation of neuron projection development (69); positive regulation of axonogenesis (29); positive regulation of dendrite morphogenesis (13); positive regulation of plasma membrane bounded cell projection assembly (83); positive regulation of neuron projection arborization (3); positive regulation of lamellipodium organization (24); positive regulation of dendritic spine maintenance (1)
